Gene set: intracellular membrane-bounded organelle (part 1 of 3)
Species: Homo sapiens
Database: Harmonizome dataset GO Cellular Component Annotations 2015
Description: Organized structure of distinctive morphology and function, bounded by a single or double lipid bilayer membrane and occurring within the cell. Includes the nucleus, mitochondria, plastids, vacuoles, and vesicles. Excludes the plasma membrane. (Gene Ontology, GO_0043231)
Link: http://amigo.geneontology.org/amigo/term/GO:0043231
Set type: cellular component

Genes (7569):
PES1, SOX30, HELT, ZIC2, CLK1, ABHD14B, CALCA, MED6, SLC9A9, NFXL1, EXOC8, SERINC3, TRIM59, CECR2, ZBTB24, ZNF253, ZNF526, PSMB6, C5orf63, TEAD1, UGT1A6, VAMP3, BIRC7, VPS11, NAB1,
EEF1G, PDK4, GNPNAT1, PPIE, ZNF529, PGRMC1, CLTB, TAOK2, SLC39A2, XRCC3, CLDN19, SUPT3H, TCAIM, MLH1, MGST1, RAN, NUDT19, FUCA1, SCD, SNCB, TC2N, RAB3B, FOXP4, CYC1, LMTK2,
ACKR1, PACRG, DRGX, GPC2, CDKN1A, CXCL14, BANF1, BRD2, APOA2, PXMP4, TIGD1, ZNF468, COX15, NEXMIF, TCN2, PA2G4, GNL3, CAPZA3, RBFOX1, ENPP7, ZFP82, CAMTA2, ZNF223, CREB3L3, TRAPPC6A,
TMEM250, SNU13, ZNF404, CYP2U1, PCSK5, SIX4, NKRF, MYO1B, GFI1B, ZFP69B, SLC39A6, PAK6, TGFA, GOSR2, TXNRD2, ZNF138, SPDYA, USP17L21, TCEAL3, ECHDC3, DRAP1, MGMT, HES2, TENM1, BDP1,
MLH3, SH3BP4, RAB3D, TULP3, CYP2B6, ATRIP, TRPS1, IMMT, MRGPRX2, NTMT1, UTS2R, XBP1, PNLDC1, ASF1A, DNAAF1, SRRM4, ZNF585B, ZCCHC7, TNIK, POLRMT, LIPG, NARS1, UBA1, HOXA13, DNAJB6,
SKAP1, MCAM, NFKBIB, ADRA2C, PIK3R5, DCUN1D4, KCNK1, KHDRBS3, TSHZ3, KIF1C, C5AR1, ZIM2, USP48, LMAN2L, EIF2B5, ZMAT4, PTPN11, PSAPL1, SCYL2, ADIPOQ, SEC16B, CDCA4, ZNF812P, IST1, USP17L4,
RIPOR2, ME2, MLXIP, CPQ, DGKQ, CTBP2, ZNF546, SV2B, ZNF492, TP53INP1, ORMDL2, KLK3, TOX3, USP11, RMP64, SMUG1, ZC3H12D, VCX3B, DEGS1, HERC4, GGA1, NOTCH2, ZMYM3, BIRC8, KRT2,
UBE2N, LAGE3, ZNF771, MIPEP, OTC, ZNF624, SMARCA4, KIF2B, CYBB, GAPVD1, MND1, APBA1, ZBTB16, GCHFR, AREG, SMARCB1, GNAT3, PRR5L, ZC3HAV1, ADD2, ZNF430, LGALS12, ANKRD2, GRIP1, PTS,
ZBTB2, FIG4, MYOF, STX1A, COQ7, OSBPL9, NOS1AP, SIRT5, SERPINA1, FH, CD38, COA8, SMPD1, NDUFB6, ATP9B, MBNL1, MYCN, RAB5A, DUSP23, TSSK6, FRG2B, MTFR2, EXOSC5, ESRRB, ZNF586,
BICD1, PDLIM7, UBE2E1, RNASE2, ANKRD1, ZNF12, ZDHHC9, ZNF556, TCEA3, IRX3, DUT, VGLL2, SAP30BP, MARCKS, AHNAK, LACTB, CCDC78, FAM20C, ATP11A, MTHFD2, JPT2, FAM50B, FIS1, EGLN1, PWP1,
MMUT, UTP15, MIPOL1, TMT1A, MIP, RORA, RRN3, NSMF, IGFBP6, SNAPC4, HACD4, MYO1D, DNA2, MTHFD1, SHPRH, FHL5, SPEG, MYBBP1A, PSMD8, ATP6V1E1, ZNF286A, PPP1R13L, DAPK3, FADS1, VAMP7,
ERCC2, SYTL5, ZNF679, RFK, PRAC2, DNASE2, PRKCE, INO80, SPACA3, THAP5, PCNP, KDR, RNF38, APP, NHLRC1, SLC5A5, H1-2, EPB41L2, ACSL5, FUCA2, SUFU, TIGD3, MICU1, H2AC21, RFX6,
ZNF609, MACROH2A2, EXOSC4, SOX11, SLC9A6, CMTR1, JAK2, SPAG6, ACAA2, KPTN, MIEF1, TCF23, ILRUN, SNRNP200, PLSCR2, ORC5, PARVA, NDN, CEBPB, BDKRB2, GPX1, SEC14L1, APLF, ZNF837, DND1,
GOLGA1, CLYBL, RNF169, ALAS1, PCBP1, PATL1, HEMK1, KIF6, EPHA3, FOXD1, INCA1, PHF6, DDX3Y, SLC66A3, HDLBP, MAGEA1, RHOXF2B, MOGAT2, PLIN1, BET1, GLYCTK, DLX2, ACKR3, RBM6, CYP2A13,
JARID2, POLR1G, RESP18, MAP1LC3C, RGN, PUS3, RPAIN, HMGCL, SYN1, TRIB2, CENPF, PNRC2, HDX, APBB3, CCNT1, RBMY1D, USP1, NENF, NFATC2, DYNC1I1, CCND1, PSENEN, BSX, CLK2, BPHL,
RASSF5, SENP8, PHYHIPL, ATPAF2, IL1B, IL15, NACA, ATG5, CNOT4, NTS, NOTO, CYP2S1, GLDC, GLRX2, CUBN, CPT1B, PKD1, EPHX2, ZNF280D, NF2, PRRC2A, ATP5IF1, CPT2, NR2E3, TBXA2R,
TRNT1, TOR3A, ZNF770, ZFHX4, CNOT2, TBX21, KNSTRN, GLB1, ARID5A, ACTG1, LSM11, MBD6, IKBIP, NOX5, KLF5, ZNF75A, ZNF181, KLF1, SYTL1, ZNF280A, NMRAL1, LUZP1, SVOP, PRMT8, SCAPER,
CLIP3, COQ6, PIK3C3, ANK3, GTF2F1, MARK2, IFIH1, RPS8, MT-CYB, RIF1, FTO, UBE3A, ZNF575, ERAL1, JMJD6, EHMT2, ERG, CAMK1D, ICMT, PIAS4, APOBEC3C, ZSCAN25, PRPF39, CDK14, CPEB2,
RPS6KA3, ZNF660, SLC25A42, IDH3A, H2BC12, EYA2, MRPL19, CTNNB1, KCNJ6, ZNF672, NPM1, RAD51D, KCNN2, GFI1, ZNF655, PIGZ, TSC2, CDK20, DCLK3, CCDC93, CLCN3, TRAM1, HIRA, OTUD7B, MYOM2,
GPBP1, NFU1, MOBP, COA6, DESI1, HAX1, GRIN1, RFX2, SGSM1, STX11, TRAF3, PEG10, SPAST, PTTG1IP, TBX2, PDHB, NRL, TRAF4, C1orf52, SAMD4B, FUBP3, ALDH3A1, CCDC154, MTCH1, ZNF700,
PHF2, MT1A, VEZT, PPARGC1B, PSME4, SMAD4, GOLGA6B, THNSL1, AGPAT2, OXCT2, SPATS2L, NRAS, RPL22, SNAPIN, ZNF816, ECRG4, TSPO, H2BC18, TYK2, SLC31A2, RPE65, ZNF75D, TOMM40, CAMLG, FANCE,
BRD4, SRSF1, PCBP3, FGFR3, GLS2, TSC22D1, LMNA, SULF1, STS, ARF4, MAML3, ISL2, NUCB2, SS18L1, ARID3A, PHETA1, ALG2, NPLOC4, LBH, ROMO1, HYAL3, TMEM115, ZNF705A, CRELD2, MARF1,
FOXL1, TMED10, RSAD1, CACTIN, ZNF610, GALNT2, SNCA, FOXD4L4, ATP6V0D1, CCNB1, MAPK10, KLF16, VPS29, USB1, CALB1, OBSL1, APLP1, EPC1, SOX6, SLC30A7, RPL15, CDX1, MMP2, RAB14, AZGP1,
SPEF2, REL, PRRX1, CRIPAK, DEPDC1, SLC1A4, UGT3A2, SERPINB3, RPH3A, IRF4, GPR161, SALL1, MGAT2, SMC6, AP1M2, TADA3, PTPN6, USP34, TDRKH, CNOT9, RBM5, CRHBP, SET, MTRES1, PTPN22,
PIK3CB, SHH, GTF2IRD1, ZNF563, MEST, FIBIN, POLR2E, ZNF350, TBX19, STRADA, RIBC2, CSRP2, ADIG, RNF112, TBC1D2, POLR1E, PLSCR1, BNC1, NOL4, MBD1, AQR, PON3, ELF5, MYO18A, DAXX,
MAGEC2, NFIC, UPF3B, AREL1, MDFI, CRISP3, RANBP2, ZNF7, ESR2, XDH, SNAP25, CYB5R1, IDH2, EID3, ZNF281, PRMT5, HDAC8, SIN3B, ATF4, TESMIN, CARD19, CCNDBP1, ZNF682, DUSP16, KLK7,
DDX3X, ANKRD42, ADNP2, ZNF518B, ZNF205, NCOR1, PUF60, STAG1, MTUS1, FEZ1, RAD51B, KPNA6, TIMM8A, ZNF565, CYP3A5, HCFC2, NUP42, FATE1, LRPPRC, BRD7, SYNE1, MYBL1, PPT2, HES4, RAB6A,
TEX22, GPRC5B, RAB29, TPST2, CT83, TDRD3, HSBP1, ZNF534, WTIP, ZIC4, AIM2, SHMT1, PLIN3, CCNK, PUSL1, NOL8, ZDHHC17, CLINT1, GNPDA2, SUMO4, PFN1, AXIN1, ANHX, FGD4, SUPV3L1,
KATNB1, DRD3, SCX, FOXD4L3, ADCYAP1R1, ZNF781, TNFRSF1B, ASH2L, CNIH4, RHBDD1, DUSP5, TRMT6, POT1, ANG, CABP1, AQP5, NUDT2, RPL7A, NUGGC, GM2A, CCDC62, NAPRT, H1-4, USP17L3, RRM2,
FCHO2, WTAP, SARM1, FHL1, GOLT1B, COQ8A, PRAME, UCHL3, GOT2, ANKRD13D, SUPT6H, WIZ, TDRP, DPPA4, AKAP9, DDX28, ZCCHC8, NKX2-6, ZBTB41, ID4, SMARCE1, HOXA7, ACSF3, RPS6KB1, VPS16,
PHC3, FMO3, MED15, PDIA4, CBX1, ZNF865, ZNF668, CD46, ZGLP1, HOXA11, FOXP3, RPP38, PHAX, SERPINB9, MRPL28, CYP2C9, TRIM11, CIART, INSM1, POGZ, USP17L11, TRAPPC3L, INSM2, TSBP1, SKIL,
ELAPOR1, TSEN34, B4GALT1, SEC63, SLC35A3, ZBTB14, STARD3NL, TM7SF2, AGK, TNKS, LSM5, XRN2, RFC3, RAB26, ZNF484, RINL, HEXIM2, RAG1, SFRP4, DSP, LYPLA1, ERI1, JTB, PEX13, FOXA1,
NPAS4, ABT1, QTRT1, PACSIN3, GRWD1, HDHD5, ZNF225, GCSH, ALKBH3, NUDCD1, SNAI2, DYRK3, RNF151, RPA1, MTDH, FLT1, FAM120B, ZNF776, ZYX, ATP6V0A4, QPCTL, TMEM187, TBC1D21, ZNF821, NXF5,
NR0B1, TNFAIP3, DDN, OTUB2, HIPK1, BMS1, MAMLD1, ZNF254, C1QBP, CERT1, IL24, TBC1D14, BARX1, PTRH2, STRA8, PTP4A2, TFDP2, A1CF, ZNF197, RUNX1T1, SNX12, RBM23, ELOVL7, TAF1A, KTN1,
MYOD1, ETFRF1, CLIC2, CYP2W1, HEPACAM2, TNKS2, DYRK1B, CYP4A11, PTCD3, VWA5A, EYA4, ENOSF1, RGS13, ESRP1, PACS2, BLMH, ETFB, TOM1, PSMB1, LPCAT1, NPPA, KCNJ8, ARHGAP39, MCU, POLR2A,
KIF18A, UQCRC2, HOXD8, SFMBT2, DCP1B, NCOA7, WASHC3, PALM, NIPSNAP2, PDHA1, ALDH18A1, TMA16, NMNAT1, ITGB1, ZNF341, MYH11, COX8C, BBC3, SYT3, ZNF662, SLC11A2, ZIC1, ANK1, ZNF511, STC2,
ZNF214, MYCBP2, CDC42EP1, RABEP2, RNF2, TOMM34, HSPA4L, SLC35H1, DDX31, SPCS3, ATN1, CPT1A, ZNF732, ACIN1, IPO11, DNLZ, PTMA, RPL6, DDI2, RIPK1, PKD2L1, PRDX6, RPS6KA6, CRHR1, CNOT6L,
PEX11G, ZNF79, PSMB2, SLFN5, SNX1, C1orf210, CCDC89, C19orf33, SMG7, FN1, CNOT8, CFL1, MTF2, RUSC1, RAB7A, TBC1D1, SLC4A1AP, SPTAN1, RPLP0, TJAP1, ZNF165, DTNBP1, OTX2, NCBP2, ATP2C1,
SDHAF2, MACC1, EIF3G, ZNF169, RAD51C, GLMP, CLPB, MSMB, NAAA, NCSTN, PHB2, GADD45A, PDGFRA, S100A8, PTPN20, ZNF701, SH3RF1, SND1, SEPTIN2, ETV1, ARMC12, JAM3, HNRNPA3, ATP6V1B2, AGPAT1,
ACBD5, ENTPD5, RNASEH2C, CPOX, RAB9B, WHR1, BCAP31, CATSPER4, ZNF358, DCAF5, HSD11B2, PPP2CB, GRIPAP1, MDM4, PCP4, MCCC2, EDA, MOAP1, SLC35B4, SIVA1, GCC2, ZNF227, NUDT7, ACAT2, ZNF274,
RPAP1, ABCA1, ZP1, ZNF850, MXD3, TRRAP, FASTKD1, STK25, PKNOX1, TIMM10, RCHY1, CAT, CLIC5, CLN5, MYH10, CLVS1, ZNF316, ZFYVE9, TRIP6, ITM2C, WDR33, LIG3, ZMIZ2, S100P, ADHFE1,
TP73, PHF14, ZNF805, NADK2, RBMX, ACTN1, SYNE3, FTSJ3, PTGS2, ABCB8, MPIG6B, BHLHE22, AICDA, OLFM4, PALLD, PPIA, CYP46A1, NDUFB9, PPM1D, OLR1, MRM2, USP17L7, CMC4, LOXL3, NAPG,
SFMBT1, PSEN1, RPL5, DBP, ATP8A2, DDOST, LRP2, AGXT, HHATL, TIMELESS, DNMT3L, S100A11, SYF2, MT1E, PITHD1, DDX54, RRP36, GSX1, SLC30A2, STK17B, RFWD3, EPB41, LPAR2, POLD2, GNL3L,
CYB5R4, RPGR, WDR74, TTC3, CPEB4, ZNF273, DUSP11, SLC27A1, BEND6, FOXD4L5, AEN, KCNS3, TGOLN2, RGS19, TRIM28, TREML1, NR1H2, ATE1, RNF4, NUDT21, TOP1MT, ING4, COPS5, RAET1G, GLOD4,
USP31, E2F5, SART3, DHX34, FOXN1, CCDC136, RHOD, RYR1, AURKA, NDUFV2, STRIP1, LARP7, RORC, FKBP3, DGKG, PICK1, BRAT1, RP9, FOXC2, MAD2L2, S1PR1, ZNF446, CYP1A1, FGFR2, CEMIP,
ING2, SLC30A4, SLC1A6, CYP1B1, SCO2, PIAS2, L3MBTL1, AKTIP, ZNF581, PSMA2, MAGI3, ZFP30, CENPBD1P, FBP2, MIA3, CLTA, MED13, MTIF3, SNX33, DENND4B, SLC30A8, STMN2, H2AC14, SNX30, ASAH2,
CD93, HSH2D, TNPO2, EID1, AIPL1, CEP43, ACAD11, STAMBP, ZNF157, CERS5, NOS2, SOX7, PRSS35, ALG1L1P, CLNS1A, DUSP8, MRPL15, ACKR4, ZNF548, VAC14, RFFL, DCP2, ZFP2, PRKD2, MOCS2,
SEC22B, PTGFRN, BCAS3, XAB2, ACKR2, PAXX, PTP4A1, NSUN2, ELP5, ZFP41, CYP4F12, CMAS, FHL3, ZGPAT, MARVELD1, PTPRN2, PRELID1, KIF5B, CRACR2A, PRMT2, MAOB, SNX17, MAP1LC3B, NFKBIA, SCO1,
KATNA1, UBE2T, DHX57, PFDN5, INPPL1, RAB27B, DDO, ATP1B3, FAS, ZNF224, G6PD, ZNF44, TLX2, MTO1, CERS4, NTF4, DPRX, UBA2, CFAP68, EEF1D, ABHD10, CENPB, MYO7A, ATP8B2, OAZ3,
ALDH6A1, GLS, COQ5, ACYP2, SCN8A, DYRK1A, USP17L8, STAP1, USP33, GZF1, PPM1A, SH3BP5, SETDB1, NDUFA8, AZIN2, ZNF780B, ZNF433, RANBP9, RPN2, P4HA1, TUBGCP4, S100A7, RAB8B, MYOZ1, GTPBP2,
ZNF267, PYCR1, HADHA, RRAGB, HAP1, NARS2, MED16, CDK5RAP3, KRAS, USO1, ANGPTL6, FANCG, H2AC12, CTSH, FAM76B, CRK, ZDHHC14, MT3, FBH1, CHD7, KIF14, SMARCD2, SERPINB6, GFRA3, ZNF813,
PARP12, HECTD1, SUPT7L, HMGN4, FAM81B, NAA38, INO80E, ZNF544, CHD4, TMCO2, MSH3, ABAT, MREG, BRCA1, RTN4R, RNF20, SYPL1, TMED9, NUSAP1, ZNF639, GPRC5A, TMEM165, POU5F1, AKR1C3, SDSL,
MNDA, RFC4, OTUD7A, MRPS35, HTT, CHCHD10, SNRPE, ZNF703, POLB, SUMO1, FASTKD4, GZMB, INF2, BFAR, NCAPH, CBL, AKR1B10, DUX1, EEF1B2, MIB2, WT1, UBN1, PSKH1, TEN1, CYP2A7,
GRN, PDE1A, ZNF502, PLCD4, ZNF691, FBL, SALL4, MCCC1, VWA8, CREBRF, UGGT2, UBQLN4, HNRNPD, SV2C, PIK3C2B, ACSL3, RTRAF, ZNF347, SKIC2, SORBS3, BNIPL, CHD2, PAK5, CCDC90B, COQ4,
ETFA, DDX52, SLC27A5, CWC15, FAT2, MYLK2, GKN1, RRP1B, SRI, PBX4, TMEM50B, NAT8B, PARG, SERINC5, KIFC3, STEAP3, RPS9, FKTN, CMTM8, DCK, ADAM8, STX8, E2F8, SERPINB10, ERP29,
SPHK1, ARL6IP5, HCK, FMNL1, GEN1, NUMA1, COA5, ATCAY, ZNF583, GLB1L2, BASP1, CDK13, CCND2, SERPINE2, TNFRSF1A, MAP6, PIP5K1C, WASHC2A, ERLIN2, ITGAM, HK3, BRI3BP, TTPA, AIRE, ZNF98,
PIAS1, ZNF623, KDSR, RNF146, HILPDA, UBE2I, CDK7, TLK2, TRO, PPP1R8, THRAP3, API5, DNM2, PARN, PRM2, SDHA, SYNRG, HNRNPC, EMC2, SP3, YTHDC1, GLI3, MICAL3, PKN1, OSBPL7,
POLR2H, ARL14, PREP, RAB1A, PGAP1, CRKL, SPARC, IL17RD, KCNG3, CIT, GTPBP3, UNC13D, RCBTB1, NCOA6, SEC62, BLOC1S2, CYCS, WDR11, NBEA, DHRS1, CYTH3, TRIP11, DPPA3, AP3M1, TRIM3,
AAK1, GINS1, MGME1, JUN, ESPL1, EPN3, CDK2, INTS13, ARHGDIG, ZNF142, USP13, GALNT3, S100PBP, UBE2L3, RHOB, HSPB7, ZNF443, GLRA1, HDDC2, GAL, ZDHHC4, CTDSP1, RBPJ, CCDC3, DUSP12,
KIFBP, RPL9, TPI1, CDK5R1, PEX11B, NHLH1, HOXD10, ADAMTS9, CANX, MYF6, ATF2, GMNN, CYTH1, CCHCR1, BCDIN3D, ZNF585A, TRIP10, RRP1, ACSS3, SSX1, ANKRA2, NME3, SRY, G3BP1, MIX23,
TSC22D3, RNF122, CAMKK2, SEC22C, RAC1, DEK, UBASH3A, EGR4, FANCI, FXR2, CBLC, KCNE1, ZNF133, NUP62, PLBD1, ZNF300, MBIP, GHRHR, PLOD2, LIMD1, CTCF, ARID3C, ANKRD54, GSN, SFR1,
PGAM2, BDNF, POR, RAB22A, USP28, ERP44, L3MBTL3, MRPL1, RPS2, THRB, CCN2, ADD1, PANK1, ACTR6, PDE4B, CTSF, ALX3, BET1L, DDC, NKD2, DTX1, ITPKC, SOCS7, PRAC1, PIGG,
UGT2B28, KLHL41, AIFM3, TMEM214, TFPT, MYO6, LYRM4, NECAB3, CTTNBP2, RGS7BP, NGFR, ELK3, MAD2L1BP, ATP5PF, FOXRED1, ELF3, DUSP2, RCOR3, SFTPD, FIGN, ZNF148, KRT76, FITM2, RIPK3, MTHFD2L,
LRAT, PCSK1, TEX35, POMT1, CDK16, LARS2, YWHAE, MBD2, NBN, NUDT5, TCF25, NTMT2, NPC2, PGBD1, CEP20, GATA6, SPOP, R3HDM4, CCDC88A, ASCL3, IFIT2, HSPA4, EIF5B, TBL3, COMTD1,
EXO1, CFAP20, DNASE1L1, PRKN, HNRNPA2B1, DIABLO, B3GAT3, ETV2, ADPGK, ATP5F1C, GALNT15, HOXD13, SCG2, KMT2A, A3GALT2, MITF, SLC25A22, ZNF286B, PPHLN1, SYAP1, TMEM235, CDK1, PSEN2, PRKCSH, KCNA5,
VDAC2, CTNNBL1, HMGXB3, DOK1, ITPR1, SGMS2, TIGD4, PRF1, VBP1, PUS1, RIPPLY1, ZNF619, YES1, CDC6, VCX3A, DMRT2, DTYMK, SEC61A1, ZNF282, KDM4E, HACD2, NUCLEOLIN, KLC1, STARD9, SLC27A2,
NIT2, COX4I1, HERPUD1, DMXL2, SKOR2, PABPC4, BHLHA9, CRYGB, SKIC3, POLE2, SPECC1, RFX3, CMC1, DHODH, NACC1, GSTZ1, THY1, APOE, ZNF699, HACD3, BAK1, KLF13, SLC36A1, SLIT3, CDS1,
SMPD4, FAHD1, H1-7, TBC1D17, SPDYC, ACLY, ATP5ME, ZNF33B, PPT1, HR, CRYBA1, DRD2, FKBP15, CDKN2AIP, GANAB, BCOR, WDR62, HSPA8, HFM1, ZNF189, ZNF174, MAD2L1, SYT17, ZNF793, NIT1,
RNASET2, RAB11B, SLC50A1, HID1, FEV, CDKL1, SCRN1, SH3BGRL, ZNF33A, NHEJ1, SLBP, UBE2O, TCEAL2, FGG, PPP1R7, PLP2, PKIB, OPRL1, MEOX2, CDCA5, NR2F1, GSC2, PSMD3, WDR48, CRYZ,
TP53AIP1, ZNF841, TBX6, APLP2, FEN1, BCL9, ODF1, MRAP, MRPS11, OGT, SETD6, ESRRA, TRIM7, GK, FERD3L, MPO, ZNF574, H1-10, RUVBL2, MCUB, PIPOX, PLPP3, PAX8, RBM4, KEAP1,
NSA2, ANKAR, DVL2, NSD3, RPS6, TGFBR3, TIRAP, ZNF501, GNPTG, PPP1R3D, CHCHD4, SUMO3, ANXA3, PARP9, CYB5R2, SDS, CBY2, RAPSN, EDEM1, SERHL2, ZNF326, TRIM55, HEY2, SMAD9, SOX10,
SRSF8, CREBBP, GTF2IRD2, DEAF1, NTHL1, AASS, FUT6, ZNF674, ZKSCAN4, P4HB, SMURF1, NPM2, CCNH, CCNF, AATF, PTGES3, HERC5, ZBTB9, PRDM15, DGUOK, NKX2-1, ARID1A, MTUS2, CYP1A2, CTPS2,
ABRAXAS1, ARMC3, PARM1, HTATSF1, IDI1, ANXA6, HSD17B6, GOSR1, USP8, FYCO1, SACS, MPV17, AK9, BTAF1, HIF1AN, GDAP1, TFPI2, PIP5K1A, TMEM97, ZNF182, ANKRD30A, HTR5A, ZNF730, BMP1, CERK,
RAB39B, PSMA1, TRMT10A, AJUBA, DMTN, ATF3, TESK2, RAX, CLOCK, UGT1A3, CEP57, STYX, SLC9A7, PDK2, DACH2, MEIS2, PLXNA1, FAM220A, EMC8, SARNP, BHLHE23, TFDP3, CD4, TALDO1, KDM2B,
CYP2C8, WRAP53, AIF1, MAP2K5, PPP1CC, CLIP1, TMEM38B, MLLT1, ZNF718, PTH1R, RAVER2, MAPK9, ZNF649, LHX5, DYNLL1, NIPA1, NARF, ZDHHC6, ELOVL5, NEUROG3, RTCB, IDH3G, TMX4, ERLIN1, JADE1,
ATP2A2, RUFY1, TET3, EMID1, HTATIP2, COG5, RGS12, CDK8, MESP2, ASCL1, ZNF34, FKBP9, DNTTIP1, PITX1, SMAD2, TGM2, USP47, PLEKHA2, MSN, AP1G1, HMGCS1, CAND1, SNX20, RPL35A, TSFM,
TRIAP1, STAT1, TRIM24, POFUT3, HSF5, OXR1, TBX1, GHDC, ADH5, ALS2CL, LRBA, NEK5, FNBP1, NDUFS5, TPO, H2BC9, SPR, ASCL2, TAGLN3, TMEM150B, CDC45, NAE1, CCNJ, CENPI, N4BP2L2,
SUB1, PRUNE1, ZDHHC8, BRIP1, RAB11A, NOP53, SENP5, ELOVL6, GCC1, ZSCAN26, RPA2, LPIN2, ERAP1, AP4S1, ZNF709, DMRT1, PXYLP1, GORAB, KMO, PREX1, GPBP1L1, TMEM8B, GDI2, TIPIN, TRAPPC1,
LMCD1, RANBP6, ADI1, HMG20A, ENTPD4, CCNJL, TIGD5, NAIP, CLPP, AGR2, METTL21C, CWC22, ZC4H2, SYNCRIP, EFCAB13, TENM4, ANKFY1, TP53BP2, BGLAP, ASTN1, SPRTN, FAM110B, NR5A1, TMPRSS3, UGP2,
TSPY4, KHDRBS1, APEX1, ZNF207, HNRNPCL1, OXT, TMX3, PSMB3, HERC6, BCAS2, BCAT2, DNAJB1, DDHD2, UPF2, RTCA, NLRC5, MTF1, ECHDC2, ABCA2, GMNC, PRR11, LSM14A, KCNIP3, NET1, PSD3,
ALKBH5, TIGD7, TRAPPC5, NRIP1, ECT2, RNF216, RABAC1, ORMDL3, ALMS1, NAP1L5, UMPS, OSBPL1A, RARA, ZNF593, CERS1, NPAS2, KBTBD8, IKBKB, BTBD10, CSRP3, SP1, ATP8B3, STK26, HIKESHI, SPG7,
NFKB1, TBX18, UCP3, PNPLA2, BCL2L1, NDC80, VCX, FBXO22, NEFH, DBR1, SIPA1, SNF8, RNASEH1, HMGB3, PIR, ABCA10, PCLO, BNIP2, EBF2, LOXL1, RYK, CTNND1, STXBP5, RXRB, TSSK2,
ELANE, PLEKHA7, BRWD3, FER, THOC1, EPN2, TCEANC, TUBA1C, CENPE, ZBTB40, HDAC11, FOXH1, ARHGAP19, UGT8, WASHC4, NEIL1, MIEF2, EIF1, MSRB2, TBX3, SETX, ZNF737, ANP32B, TAX1BP3, TOE1,
APOBEC3B, SPATA33, LGMN, EVC2, KATNAL1, L2HGDH, APOB, RLIM, BAP1, ZNF787, SHMT2, USP26, CHST11, PTGS1, TMF1, NIFK, LHX8, GUSB, TRMT61A, ELL3, MNT, TSSK4, RHNO1, RBL2, ZNF846,
SRSF2, ZNF562, ELK1, ZNF280B, ZPBP2, LCK, TNIP2, ARMC1, SLC39A7, MUTYH, TCHP, RAB23, ZNF749, DLX4, MYC, FLCN, ATP2A1, REC8, C9orf72, RBM45, RB1, RAB6C, SLC34A1, CSNK1D, ORC6,
DDX39B, NTF3, ZIC5, SETDB2, NAT14, ZNF786, ZIM3, MTPN, HYOU1, WDR3, RASGEF1B, CASP8, S100A5, ZNF750, GRB14, ZNF429, RAPGEF6, MC4R, BBS7, TOR1A, AP4E1, HOXB6, TICRR, EPHA5, PYDC1,
LAMA5, PPM1H, ZDHHC7, ZNF394, MACROH2A1, TMEM64, SLC1A5, BLID, ZNF432, SYNJ2BP, QRSL1, CREM, ACTL6A, ZNF23, LAP3, IFNGR1, AURKAIP1, PRICKLE4, PCBP2, USP29, LDHA, RPS7, MED4, ENDOG, THG1L,
RGMA, EPHA4, TXNIP, GGH, RTEL1, HOXA9, PERM1, PRKCB, NAP1L1, SLC31A1, RBMXL2, PSD, SP140, SIX6, COMMD4, WASHC1, THOC6, FRG2C, HLTF, IL37, PTHLH, SAMHD1, ETV5, PON2, ZNF266,
DOC2B, HSPA13, KRT1, TIMCC, VIRMA, SLC3A2, ANKRD50, ZNF423, MAP1LC3A, CDK12, PNPLA7, ZNF491, FAAP24, MLX, PTCD1, PLCB1, LUC7L3, GORASP2, CD44, TMEM186, FOXJ1, ARNT, ASTN2, ZSCAN5A, TMEM150A,
NASP, ZSCAN9, BMAL1, MAML1, TMLHE, SPMIP9, HLX, PTN, TRIM36, PARL, HEY1, CPED1, BRSK1, ACRBP, NUAK2, FBXW8, PMEL, RPP30, HSPB9, MAML2, ZNF503, PSAP, ZNF746, E2F3, USP2,
CSDE1, METTL17, RABEP1, ZNF765, B4GALT3, PDE3B, POLN, LTC4S, CNOT11, GATAD1, KLF6, MAPK1, SOAT1, LMX1A, DHCR24, PTF1A, HLCS, BCL10, SCYL3, AP5Z1, UBIAD1, NFKB2, ZNF276, DMRT3, RAVER1,
PSMA7, NFRKB, TFAM, VPS45, SKIC8, RRBP1, IFRD2, VPS28, NICN1, SP6, FAT1, LARP6, GRIN2A, GAK, ZNF611, ZNF652, SLC25A11, SRGN, MRPS15, MT1M, RPL30, NAA16, ZNF579, TOR1AIP1, NR4A2,
TRMU, MDC1, VOPP1, RCN2, SYN3, LHX3, ECI1, NIPA2, WAPL, TPP1, RAB33A, IER3, NOX4, NAT8, ITPRID2, AFG1L, RBFOX2, ME3, ATAD3A, EYA1, DDB1, ZNF800, HINT2, TSHZ1, ADARB2,
EZH2, PEX5L, TP53TG5, ZP2, HDAC9, PNISR, SLC11A1, TSPYL2, RAB3IP, ZNF567, SRP19, AFAP1L1, BCL2L15, PSD2, TRIM33, ZDHHC19, D2HGDH, MACO1, NOSTRIN, RUNX3, ASXL3, ATP1A2, ANKRD27, FOXI1, NACAD,
H2BC1, DELE1, SRSF10, NCEH1, MTOR, PGAM5, MAPK3, LRRTM1, SIL1, PTGDS, COMMD5, UNKL, ULBP1, IPO13, MCM3, SLC25A6, H2BC21, AKAP4, EEA1, CDC14B, MECOM, TERF2, ARL4C, MRPL10, ZHX2,
P2RY12, H2AB1, UBXN6, NFATC2IP, LHPP, RAB10, GLB1L, FAF2, MBD5, ZNF622, AHSA1, CLN8, KLHL20, YARS2, PCCB, FIGLA, PADI6, NAGLU, RSL24D1, MRPS16, SLC26A6, RAB11FIP4, GLUD2, NUTM1, RBM10,
MEIS3, NNT, NSD1, ZC3HC1, ZMYND8, RAB37, CYB5R3, HDAC4, ZNF516, ARFGAP2, SLC35F6, SLC25A20, ATF6, SSBP2, RAX2, UQCRQ, FUT5, NUDT6, RRAGD, BCL6, BID, VHL, ZNF714, EXOSC3, MAP1S,
PTPN1, ZNF410, CLASP2, TRAPPC11, FAM170A, RYR2, MYPN, SP7, GOLGA8H, SSNA1, RNF25, PRDM1, ZNF589, C19orf12, VARS1, CBX8, RPS6KB2, UGT2B7, TCF24, STIM2, DIP2B, NSMCE2, SPRYD4, XPO6, ZBTB6,
UNC45A, HMGB1, CAPN10, TFAP2B, USP17L13, PLD4, LDHB, AP2A2, MCL1, SSX2IP, TCEANC2, ZFHX2, CCND3, FIZ1, GABARAP, FAM111A, DLX6, TAPBP, MED1, TFCP2, KCNRG, CHI3L1, TSSK3, MIR9-1HG, RPS13,
CASP7, URI1, TTBK2, EXTL2, DMC1, KIF20A, TYR, MITD1, AK7, IMP3, DHX29, NT5M, PBOV1, RMI2, PNPT1, TMED2, RAB5C, CHST5, OSTM1, ZNF460, NDFIP2, MYOCD, NR1H3, STX4, DISC1,
NKX2-3, ERCC8, ZNF117, ACTL6B, LDLRAP1, KRT15, FAF1, PADI4, SSBP3, ROCK2, ZNF232, FEM1B, C2CD2, SDHB, DDX25, TPX2, NDUFS3, MFN2, TBATA, AGAP3, HMGB2, ZDHHC12, RUMY1, ITCH, XRCC1,
FOXP1, SRRM1, FBXO2, SARS1, NSDHL, EBPL, MBP, HSF1, ZNF676, DHRS2, SHOX, ZNF346, SEC23IP, PPIG, GUCY1B1, LAPTM4A, CRADD, PAGR1, ARL2, ARCN1, TCEA1, ZNF343, FOXI2, NEUROG2, TOMM7
